Moyamoya Disease
Homo sapiens, DisGeNET, curated associations

UMLS: C0026654
Class: Disease or Syndrome

Associated genes (17):
- ACTA2 (actin alpha 2, smooth muscle): score 0.60; GENOMICS_ENGLAND, ORPHANET; 2 papers
- RNF213 (ring finger protein 213): score 0.50; ORPHANET; 3 papers
- BRCC3 (BRCA1/BRCA2-containing complex subunit 3): score 0.34; GENOMICS_ENGLAND; 1 papers
- ELN (elastin): score 0.32; GENOMICS_ENGLAND; 1 papers
- HLA-DRB1 (major histocompatibility complex, class II, DR beta 1): score 0.32; GENOMICS_ENGLAND; 1 papers
- HLA-DQB1 (major histocompatibility complex, class II, DQ beta 1): score 0.31; GENOMICS_ENGLAND; 1 papers
- JAG1 (jagged canonical Notch ligand 1): score 0.30; GENOMICS_ENGLAND; 1 papers
- ABCC6 (ATP binding cassette subfamily C member 6): score 0.30; GENOMICS_ENGLAND; 0 papers
- ATP7A (ATPase copper transporting alpha): score 0.30; GENOMICS_ENGLAND; 0 papers
- GLA (galactosidase alpha): score 0.30; GENOMICS_ENGLAND; 0 papers
- HLA-B (major histocompatibility complex, class I, B): score 0.30; GENOMICS_ENGLAND; 1 papers
- NF1 (neurofibromin 1): score 0.30; GENOMICS_ENGLAND; 1 papers
- PCNT (pericentrin): score 0.30; GENOMICS_ENGLAND; 1 papers
- HTRA1 (HtrA serine peptidase 1): score 0.30; GENOMICS_ENGLAND; 0 papers
- SAMHD1 (SAM and HD domain containing deoxynucleoside triphosphate triphosphohydrolase 1): score 0.30; GENOMICS_ENGLAND; 1 papers
- MYMY1 (moyamoya disease 1): score 0.30; GENOMICS_ENGLAND; 0 papers
- SLC2A10 (solute carrier family 2 member 10): score 0.30; GENOMICS_ENGLAND; 1 papers
